# blood platelet disease

Organism: Homo sapiens
Source: Alliance of Genome Resources disease annotations
Evidence codes: IAGP association of genotype and phenotype

A blood coagulation disease that is characterized by an abnormal increase or decrease in platelets or platelet dysfunction.

Associated genes (3):
- GP6 (glycoprotein VI platelet): implicated, IAGP PMID:22821001; IAGP PMID:22901851; IAGP PMID:23168074; 2 more
- TBXA2R (thromboxane A2 receptor): implicated, IAGP; IAGP PMID:7929844
- CD36 (CD36 molecule (CD36 blood group)): implicated, IAGP PMID:11950861

Associated genes: implicated, IAGP (4):
- EPHB2 (EPH receptor B2)
- FLI1 (Fli-1 proto-oncogene, ETS transcription factor)
- ITGB3 (integrin subunit beta 3)
- TPM4 (tropomyosin 4)

Further genes annotated to more specific terms (162):
ITGA2B, HPS4, TUBA1C, PLA2G7, TUBB3, KDSR, PECAM1, C1GALT1C1, NOS2, MIR409, TUBB8B, GP9, RAP1B, ZRSR2, SNAPIN, VPS33A, CFHR1, TUBB2B, ELANE, CFB, MYH10, AP3D1, DTNBP1, GATA1, HPS3,
BLOC1S6, BLOC1S2, TNF, TUBAL3, TUBB8, IL1B, SLFN14, MIR130A, TUBB4A, ALB, TUBB2A, TUBA3E, SERPINE1, BLOC1S4, PLAU, IFNL3, F7, PTPN22, FCGR3A, THBD, DNMT3A, JAM3, FEZ2, CCZ1B, GSTM1,
IL1RN, HLA-DQB1, PLAT, DOCK7, IL1A, F3, BLOC1S3, TFPI, RABGGTA, ACTB, ANKRD26, GNE, ITPA, SRC, ORAI1, IL2, GALE, IKZF5, STT3B, RASGRP2, CFHR3, CD40, CD46, RAB27B, IL4,
PF4V1, MYB, PRKACG, TUBA3D, IL33R, FYB1, CPB2, NOS3, GFI1B, CALR, HPS5, CFI, ITGA2, DNMT3B, TUBB1, F8, FEZ1, F2, TUBB6, TGFB1, C3, IL18, ETV6, SALL4, ADAMTS13,
P2RY12, PF4, TUBA8, TUBA4A, FGA, TUBB4B, MYH9, THPO, AP3B1, HLA-DRB1, IL6, TUBA1B, SLC7A11, TUBA1A, VWF, CD40LG, LYST, HPS6, CCZ1, TUBB, IL10, FGG, MPL, BRIP1, CYCS,
STIM1, MYH14, NBEAL2, KXD1, RAB27A, WAS, ABCC2, TUBA3C, RAB38, CD86, BLOC1S1, DPYD, MASTL, VCAM1, CCL2, MBL2, MTHFR, SH2B3, HPS1, CFH, CXCR4, PROC, FAS, BLOC1S5, DBR1,
PTPRJ, FCGR2A, HP, JAK2, ACTN1, RBM8A, GP1BA, GP1BB, CCL5, ARPC1B, MYH11, FCGR2B

Identifier: DOID:2218
Synonyms: blood platelet disorder; blood platelet disorders; platelet disorder; platelet-type bleeding disorder; thrombocytopathy
Parent terms: is a hemorrhagic disease
Child terms with annotated genes: Stormorken syndrome (2); MYH-9 related disease (4); platelet-type bleeding disorder 16 (2); platelet-type bleeding disorder 8 (1); gray platelet syndrome (2); platelet-type bleeding disorder 10 (2); platelet-type bleeding disorder 19 (1); platelet-type bleeding disorder 17 (1); Quebec platelet disorder (1); platelet-type bleeding disorder 18 (1); platelet-type bleeding disorder 15 (1); platelet-type bleeding disorder 20 (1); platelet-type bleeding disorder 11 (1); immunodeficiency 71 (1); X-linked dyserythropoietic anemia (1); von Willebrand's disease (7); thrombocytopenia (120); Bernard-Soulier syndrome (4); Glanzmann thrombasthenia 1 (3); platelet storage pool deficiency (28); thrombocytosis (13)
